acetate
Homo sapiens, Harmonizome dataset GeneRIF Biological Term Annotations

Set type: biological term
Association: gene-biological term associations from literature-supported statements describing functions of genes
Measurement: association by literature curation

Genes (52):
ACSS2, APOA4, APOC3, APP, AR, BAX, BCHE, BCL2, BCL2L1, CARM1, CDKN1A, CRP, EGR1, ERG, ESR1, F3, FASN, FFAR2, FOS, H2AX, HSD11B1, IL12A, IL12B, IL6, JAK1,
JAK2, JUN, KAT2B, KLK3, MAPK1, MAPK3, MME, MMP9, MYOG, NFKB1, NOX5, NOXO1, NR3C1, PROS1, PSEN1, RB1, S1PR1, SFTPA1, SLCO2A1, SREBF1, STAT3, TFPI, TGM5, THBS1, TMPRSS2,
TUBA1B, VCAM1
